# 15475428-Table2

Organism: Homo sapiens
Source: Harmonizome dataset GeneSigDB Published Gene Signatures
Set type: PubMedID
Association: gene-PubMedID associations by PubMedID of publication reporting gene signature
Measurement: association by data aggregation

Genes (18):
GAS6 UGP2 COL6A1 PTP4A1 CDKN1A BTG2 TYMS NTHL1 SLC25A5 LIG1 JUN RPL13A IFI30 GDF15 DSP BSG IMPDH2 FANCG

Study: PMID:15475428
Link: http://genesigdb.org/genesigdb/signaturedetail.jsp?signatureId=15475428-Table2
